# Adrenal cortex neoplasms

Organism: Homo sapiens
Source: miEAA, MNDR precursor

microRNAs (29):
- hsa-mir-654
- hsa-mir-662
- hsa-mir-99a
- hsa-mir-1287
- hsa-mir-382
- hsa-mir-935
- hsa-mir-619
- hsa-mir-635
- hsa-mir-210
- hsa-mir-582
- hsa-mir-511
- hsa-mir-1247
- hsa-mir-484
- hsa-mir-641
- hsa-mir-627
- hsa-mir-1180
- hsa-mir-195
- hsa-mir-483
- hsa-mir-769
- hsa-mir-100
- hsa-mir-1236
- hsa-mir-200b
- hsa-mir-203a
- hsa-mir-503
- hsa-mir-600
- hsa-mir-611
- hsa-mir-130a
- hsa-mir-589
- hsa-mir-545
